Phenotype: Thick corpus callosum
Species: Homo sapiens
Database: Human Phenotype Ontology gene annotations
Description: Increased vertical dimension of the corpus callosum. This feature can be visualized by sagittal sections on magnetic resonance tomography imaging of the brain.
Identifier: HP:0007074
Synonyms: Abnormal size of corpus callosum; Large corpus callosum
Parent terms: is a Abnormal corpus callosum morphology

Genes with this phenotype in their diseases (21):
- ATP1A2 (ATPase Na+/K+ transporting subunit alpha 2): developmental and epileptic encephalopathy 98 (OMIM:619605, 1/6)
- ATP1A3 (ATPase Na+/K+ transporting subunit alpha 3): developmental and epileptic encephalopathy 99 (OMIM:619606, 2/16)
- C12orf57 (chromosome 12 open reading frame 57): temtamy syndrome (OMIM:218340, 1/5)
- CAMK2A (calcium/calmodulin dependent protein kinase II alpha): intellectual developmental disorder, autosomal dominant 53 (OMIM:617798, 1/14)
- CCND2 (cyclin D2): megalencephaly-polymicrogyria-polydactyly-hydrocephalus syndrome 3 (OMIM:615938, 1/12)
- CNOT3 (CCR4-NOT transcription complex subunit 3): intellectual developmental disorder with speech delay, autism, and dysmorphic facies (OMIM:618672, 1/12)
- CNTNAP2 (contactin associated protein 2): cortical dysplasia-focal epilepsy syndrome (OMIM:610042, 1/38)
- HERC1 (HECT and RLD domain containing E3 ubiquitin protein ligase family member 1): Megalencephaly-severe kyphoscoliosis-overgrowth syndrome (ORPHA:457359, occasional); macrocephaly, dysmorphic facies, and psychomotor retardation (OMIM:617011, occasional)
- KDM3B (lysine demethylase 3B): Diets-Jongmans syndrome (OMIM:618846, 1/12)
- MAST1 (microtubule associated serine/threonine kinase 1): mega-corpus-callosum syndrome with cerebellar hypoplasia and cortical malformations (OMIM:618273, 6/6)
- NONO (non-POU domain containing octamer binding): intellectual developmental disorder, X-linked, syndromic 34 (OMIM:300967, 2/3)
- ODC1 (ornithine decarboxylase 1): Global developmental delay-alopecia-macrocephaly-facial dysmorphism-structural brain anomalies syndrome (ORPHA:544488, occasional)
- PIK3R2 (phosphoinositide-3-kinase regulatory subunit 2): megalencephaly-polymicrogyria-polydactyly-hydrocephalus syndrome 1 (OMIM:603387)
- PRMT7 (protein arginine methyltransferase 7): Short stature-brachydactyly-obesity-global developmental delay syndrome (ORPHA:464288, occasional)
- SKOR2 (SKI family transcriptional corepressor 2): Valence-Farazi cerebellar ataxia syndrome (OMIM:621386, 1/1)
- SLC4A10 (solute carrier family 4 member 10): neurodevelopmental disorder with hypotonia and characteristic brain abnormalities (OMIM:620746, 2/5)
- SZT2 (SZT2 subunit of KICSTOR complex): developmental and epileptic encephalopathy, 18 (OMIM:615476)
- TBC1D7 (TBC1 domain family member 7): macrocephaly/megalencephaly syndrome, autosomal recessive (OMIM:248000, 2/2)
- TM2D3 (TM2 domain containing 3): neurocardiorenal malformation syndrome (OMIM:621379, 1/1)
- TUBG1 (tubulin gamma 1): complex cortical dysplasia with other brain malformations 4 (OMIM:615412, 2/3)
- VPS13B (vacuolar protein sorting 13 homolog B): Cohen syndrome (OMIM:216550, 1/1)
